# NADH oxidase family (NOX)

Organism: Homo sapiens
Source: HGNC gene groups

References: PMID:15039755.

Members (7):
DUOX1, DUOX2, NOX4, CYBB, NOX1, NOX3, NOX5

Identifier: HGNC group 3535
